Organism: Mus musculus
Source: RegNetwork

Targets (7):
Pcgf2 Mllt3 Bmi1 Kdm2b Ring1 H3f3a Rnf2

Regulator: Cbx8 (chromobox 8)
